# srh-131

Organism: Caenorhabditis elegans
Source: WormEnrichr library GO Biological Process 2018
Set type: genes annotated to a Gene Ontology biological process

Genes (98):
- F18E3.10 (Serpentine Receptor, class H)
- odr-10 (Serpentine receptor class r-10)
- sra-1 (Serpentine receptor class alpha-1)
- sra-2 (Serpentine receptor class alpha-2)
- sra-3 (Serpentine receptor class alpha-3)
- sra-4 (Serpentine receptor class alpha-4)
- sra-6 (Serpentine receptor class alpha-6)
- sra-7 (Serpentine receptor class alpha-7)
- sra-8 (Serpentine receptor class alpha-8)
- sra-9 (Serpentine receptor class alpha-9)
- srh-111 (Serpentine Receptor, class T)
- srh-112 (Serpentine Receptor, class T)
- srh-113 (Serpentine Receptor, class H)
- srh-115 (Serpentine Receptor, class H)
- srh-116 (Serpentine Receptor, class H)
- srh-118 (Serpentine Receptor, class H)
- srh-119 (Serpentine Receptor, class H)
- srh-120 (Serpentine Receptor, class H)
- srh-122 (Serpentine Receptor, class H)
- srh-123 (Serpentine Receptor, class H)
- srh-125 (Serpentine Receptor, class H)
- srh-127 (Serpentine Receptor, class H)
- srh-128 (Serpentine Receptor, class H)
- srh-129 (Serpentine Receptor, class H)
- srh-130 (Serpentine Receptor, class H)
- srh-133 (Serpentine Receptor, class H)
- srh-134 (Serpentine Receptor, class H)
- srh-135 (Serpentine Receptor, class H)
- srh-136 (Serpentine Receptor, class H)
- srh-137 (Serpentine Receptor, class H)
- srh-138 (Serpentine Receptor, class H)
- srh-139 (Serpentine Receptor, class H)
- srh-140 (Serpentine Receptor, class H)
- srh-141 (Serpentine Receptor, class H)
- srh-142 (Serpentine Receptor, class H)
- srh-145 (Serpentine Receptor, class H)
- srh-146 (Serpentine Receptor, class H)
- srh-147 (Serpentine Receptor, class H)
- srh-148 (Serpentine Receptor, class H)
- srh-149 (Serpentine Receptor, class H)
- srh-211 (G protein-coupled receptor;Serpentine Receptor, class H)
- srh-212 (Serpentine Receptor, class H)
- srh-213 (Serpentine Receptor, class H)
- srh-214 (Serpentine Receptor, class H)
- srh-215 (Serpentine Receptor, class H)
- srh-216 (Serpentine Receptor, class H)
- srh-217 (Serpentine Receptor, class H)
- srh-219 (Serpentine Receptor, class H)
- srh-231 (Serpentine Receptor, class H)
- srh-233 (Serpentine Receptor, class H)
- srh-234 (Serpentine Receptor, class H)
- srh-235 (Serpentine Receptor, class H)
- srh-236 (Serpentine Receptor, class H)
- srh-237 (Serpentine Receptor, class H)
- srh-239 (Serpentine Receptor, class H)
- srh-240 (Serpentine Receptor, class H)
- srh-241 (Serpentine Receptor, class H)
- srh-243 (Serpentine Receptor, class H)
- srh-244 (Serpentine Receptor, class H)
- srh-245 (Serpentine Receptor, class H)
- srh-246 (Serpentine Receptor, class H)
- srh-247 (Serpentine Receptor, class H)
- srh-248 (Serpentine Receptor, class H)
- srh-250 (Serpentine Receptor, class H)
- srh-251 (Serpentine Receptor, class H)
- srh-255 (Serpentine Receptor, class H)
- srh-257 (Serpentine Receptor, class H)
- srh-258 (Serpentine Receptor, class H)
- srh-264 (Serpentine Receptor, class H)
- srh-265 (Serpentine Receptor, class H)
- srh-266 (Serpentine Receptor, class H)
- srh-268 (Serpentine Receptor, class H)
- srh-269 (Serpentine Receptor, class H)
- srh-41 (Serpentine Receptor, class H)
- srh-42 (Serpentine Receptor, class H)
- srh-44 (Serpentine Receptor, class H)
- srh-45 (Serpentine Receptor, class H)
- srh-46 (Serpentine Receptor, class H)
- srh-47 (Serpentine Receptor, class H)
- srh-48 (Serpentine Receptor, class H)
- srh-49 (Serpentine Receptor, class H)
- srh-50 (Serpentine Receptor, class H)
- srh-51 (Serpentine Receptor, class H)
- srh-52 (Serpentine Receptor, class H)
- srh-55 (Serpentine Receptor, class H)
- srh-56 (Serpentine Receptor, class H)
- srh-57 (Serpentine Receptor, class H)
- srh-59 (Serpentine Receptor, class H)
- srh-60 (Serpentine Receptor, class H)
- srh-61 (Serpentine Receptor, class H)
- srh-62 (Serpentine Receptor, class H)
- srh-74 (Serpentine Receptor, class H)
- srh-75 (Serpentine Receptor, class H)
- srh-76 (Serpentine Receptor, class H)
- srh-80 (Serpentine Receptor, class H)
- srh-82 (Serpentine Receptor, class H)
- srh-83 (Serpentine Receptor, class H)
- sri-14 (Serpentine Receptor, class I)
